# CSNK2A1

Organism: Homo sapiens
Source: miEAA, miRTarBase mature

microRNAs (113):
- hsa-let-7a-5p
- hsa-let-7b-5p
- hsa-let-7c-5p
- hsa-miR-103a-2-5p
- hsa-miR-103a-3p
- hsa-miR-107
- hsa-miR-10a-5p
- hsa-miR-10b-5p
- hsa-miR-1183
- hsa-miR-1184
- hsa-miR-1185-5p
- hsa-miR-1205
- hsa-miR-1237-3p
- hsa-miR-1248
- hsa-miR-1253
- hsa-miR-125a-5p
- hsa-miR-125b-5p
- hsa-miR-1260a
- hsa-miR-1260b
- hsa-miR-1266-3p
- hsa-miR-1304-5p
- hsa-miR-130a-3p
- hsa-miR-130b-3p
- hsa-miR-136-5p
- hsa-miR-138-1-3p
- hsa-miR-148a-3p
- hsa-miR-148b-3p
- hsa-miR-152-3p
- hsa-miR-1825
- hsa-miR-183-5p
- hsa-miR-186-5p
- hsa-miR-188-3p
- hsa-miR-193a-5p
- hsa-miR-199a-5p
- hsa-miR-199b-5p
- hsa-miR-19a-3p
- hsa-miR-19b-3p
- hsa-miR-2110
- hsa-miR-216b-5p
- hsa-miR-22-3p
- hsa-miR-2467-5p
- hsa-miR-301a-3p
- hsa-miR-301b-3p
- hsa-miR-3124-3p
- hsa-miR-3158-5p
- hsa-miR-3162-3p
- hsa-miR-3163
- hsa-miR-3173-3p
- hsa-miR-3188
- hsa-miR-337-3p
- hsa-miR-3605-5p
- hsa-miR-3666
- hsa-miR-3667-3p
- hsa-miR-3671
- hsa-miR-3679-5p
- hsa-miR-3909
- hsa-miR-3975
- hsa-miR-4271
- hsa-miR-4287
- hsa-miR-4295
- hsa-miR-4319
- hsa-miR-4469
- hsa-miR-454-3p
- hsa-miR-4659a-3p
- hsa-miR-4659b-3p
- hsa-miR-4662a-5p
- hsa-miR-4685-3p
- hsa-miR-4695-5p
- hsa-miR-4725-3p
- hsa-miR-4762-5p
- hsa-miR-4768-3p
- hsa-miR-4768-5p
- hsa-miR-4799-5p
- hsa-miR-485-5p
- hsa-miR-5009-3p
- hsa-miR-504-5p
- hsa-miR-5088-3p
- hsa-miR-518e-3p
- hsa-miR-548ag
- hsa-miR-548ai
- hsa-miR-548ba
- hsa-miR-5581-3p
- hsa-miR-5690
- hsa-miR-570-5p
- hsa-miR-580-3p
- hsa-miR-607
- hsa-miR-615-3p
- hsa-miR-625-3p
- hsa-miR-646
- hsa-miR-6499-3p
- hsa-miR-652-3p
- hsa-miR-6734-3p
- hsa-miR-6749-3p
- hsa-miR-6765-5p
- hsa-miR-6770-5p
- hsa-miR-6780b-5p
- hsa-miR-6809-3p
- hsa-miR-6817-3p
- hsa-miR-6833-3p
- hsa-miR-6845-3p
- hsa-miR-6852-3p
- hsa-miR-6867-3p
- hsa-miR-6868-3p
- hsa-miR-6872-3p
- hsa-miR-6873-3p
- hsa-miR-6875-3p
- hsa-miR-6884-5p
- hsa-miR-6888-5p
- hsa-miR-6891-5p
- hsa-miR-7110-3p
- hsa-miR-7113-3p
- hsa-miR-760
- hsa-miR-7706
